Organism: Mus musculus
Source: Alliance of Genome Resources disease annotations
Evidence codes: IEA electronic annotation; TAS traceable author statement

Associated genes (5):
- Tlx3 (T cell leukemia, homeobox 3): implicated, TAS (Tlx3<tm1Sjk>) PMID:10700185
- Bdnf (brain derived neurotrophic factor): implicated via orthology, IEA based on BDNF (Hsa)
- Lbx1 (ladybird homeobox 1): implicated via orthology, IEA based on LBX1 (Hsa)
- Myo1h (myosin 1H): implicated via orthology, IEA based on MYO1H (Hsa)
- Phox2b (paired-like homeobox 2b): implicated, TAS (Phox2b<tm2Jbr>) PMID:18198276; TAS (Phox2b<tm1Rth>) PMID:25975378 | implicated via orthology, IEA based on PHOX2B (Hsa)

Disease: congenital central hypoventilation syndrome
An autonomic nervous system disease characterized by reduced responsiveness of the respiratory center to carbon dioxide, diminished pupillary light responses, and other symptoms related to defects in the autonomic nervous system and that has material basis in most commonly heterozygous mutation in the PHOX2B gene on chromosome 4p13 and less frequently mutations in the RET, GDNF, EDN3, BDNF, or ASCL1 genes.
Identifier: DOID:0060731
Synonyms: CCHS; congenital central alveolar hypoventilation syndrome; congenital central hypoventilation; congenital failure of autonomic control; congenital Ondine curse; idiopathic congenital central alveolar hypoventilation
Parent terms: is a autosomal dominant disease; is a physical disorder; is a autonomic nervous system disease; is a syndrome; is a Hypoventilation; is a central sleep apnea
